hsa-miR-455-3p
Homo sapiens, ENCORI (starBase), predicted sites supported by Argonaute CLIP-seq

Targets (1239):
EDEM3, CTU2, PPP2R2A, MAP2K3, SMCO4, GPX8, CKAP2, SORBS1, WBP1L, KIF5B, OTULINL, L3MBTL3, REPIN1, IRS2, PNRC2, GIT1, SAR1A, PTGES2, PERP, PLK2, IST1, CST3, PCDHGB1, FAM120AOS, TSPO,
SNX25, PCDHGA1, ACSL4, CUL3, KDM4A, C1orf198, RFC1, SUN2, FOXRED1, KAZN, TRIM35, PDGFB, AFDN, CDC14A, HES1, ADAT2, H2AX, DSTYK, PODXL, SLC29A2, MNMIP1, NSMF, SLC25A3, TMEM242, LRP1B,
ADAR, SIX2, MRPL28, C12orf76, AKAP13, RIC8A, JTB, IDH3A, AKT1S1, LIN7C, PCYT1A, EARS2, MX1, AP1G1, TSEN54, ETV1, DHX40, ARL10, PDAP1, SLITRK5, HDIP1, DHX33, NASP, PHYHIP, MTURN,
CCNJ, UHRF2, DPM2, NNAT, IPMK, NDC1, SLC71A2, OSBPL8, RSRP1, SCRT2, BRCA1, YWHAQ, BTBD7, MOB4, NOL11, RAB5A, HAGH, CCL22, UPF1, IPO9, PAQR4, DCUN1D1, PHAF1, CTSD, TSR3,
PPP6R3, PDXDC1, PDS5B, PVR, IRF2BP2, CELSR3, SPOCK2, CLDN4, DMWD, SLC16A3, CLASP1, MIER1, SSU72, PIGK, CBFB, RANGAP1, RFC5, AMOTL2, NHERF2, TARDBP, RAB22A, RCE1, PCDHGC3, B4GALT3, CCDC106,
CANT1, MLEC, TMCC1, SDF2, CUL2, ESRP2, NIPBL, EMSY, OAS3, CYB561, OTX1, ADNP, PNPLA6, ADAM10, PFKP, PPP3CA, CALU, CPEB2, AGO4, MKLN1, CDC34, MGAT1, TOB1, TNFAIP3, STC2,
USP46, FLRT3, ESCO1, CENPL, DUSP2, ZSCAN25, PEG10, TCF3, ARNT2, ANKS1A, DDIT4, LHFPL2, P2RX5-TAX1BP3, KLF12, PGR, NAB1, CDH13, APLN, MBP, CAVIN1, ID2, PCDHGB7, MBD3, PSIP1, MAP4,
UBL3, MAST3, SMAD3, EPS8L2, NIPSNAP2, JUN, TNFRSF10B, PCDHGA11, HOXA10, SLC7A2, ZBTB38, RTL6, HNRNPA3, IARS1, NUDT4, MAPKAPK5, ANGEL2, RNF34, TNFRSF10D, MPI, WBP2, SCRN1, FGF1, TRERF1, CDS1,
FSTL3, BZW1, KMT2E, EMC10, SRP19, NKTR, PCDHGA6, KHSRP, AL353795.4, MREG, GOSR1, STK17B, PCDHGB6, BRWD1, PLCL2, AKIRIN1, BAX, SPG21, MSANTD3-TMEFF1, PCDHGB5, ANKRD52, BCL2L13, CTDSPL, FASTKD4, MBOAT2,
PPARA, FAM171B, SRRM2, ACVR2B, FADS1, HOXC11, TPRG1L, G3BP2, EID1, EXOSC6, SYT1, SLC35E1, KRAS, ZBTB39, TENM3, FDXR, PLEKHA3, XRN1, LARP4B, UQCC1, RDH11, GART, MAEA, SEC16A, ZNF703,
KCTD15, PTX3, TEX261, PIGS, IQGAP3, PCDHGA5, HACD3, GTSE1, CD99L2, UBN2, B2M, CARD19, DNAJB1, SMCR8, DSN1, RNF213, CNPY3, ORMDL3, TOR3A, ZNF45, PDK2, TDG, OXR1, THRB, ZNF384,
ELAVL3, DLL1, ACKR3, BCL2L12, FNBP1, FOXK1, CLDN3, AC244197.3, MOB1A, RBM26, DHRS3, NFIB, FNIP1, RPL37, FIZ1, RNF217, SLC26A2, ARHGEF12, BTG2, ZNF513, LRRC8B, TRPS1, WDR6, TMEFF1, TFAP2A,
PHLPP2, CENPX, TRIM36, HIF1AN, TRAPPC10, ASPH, ACVR1B, KAT7, CD81, GSK3B, FOXC1, ENTREP3, ZNF367, IL18BP, STING1, ZFYVE16, ABHD14B, STMN1, PIGQ, IER2, CDKN1A, AL096711.2, ZC3H10, CBX1, TSPAN17,
IGFBP5, WDR41, RHOC, DUS1L, FAM3C, FAM53C, VCF1, ZBTB45, BGN, POLR3D, LARP1B, ADGRG1, CBX2, ABL2, PCMTD2, NFIX, RBM28, E2F5, PLA2G15, SLC36A1, GPC1, PKM, SDC1, ZBTB18, MEIS2,
PCDHGA8, EIF6, GOLT1B, SLC25A24, URGCP, ITGB1, RPS6KA4, SCAMP2, ESS2, ITGA3, TEX2, TRIM2, TMBIM6, MSH2, GNL3L, ZBTB5, AC026464.6, STAG2, KANSL3, SSR1, BTBD10, L1CAM, CAMK2G, SETD5, MICALL1,
ANP32B, FAM107B, STX3, ACIN1, NUDT16, NUDC, IGFBP4, MDN1, SBNO2, CCDC117, SLC30A10, GOLM1, ING5, ICMT, GMFB, AMOTL1, ACBD5, PLSCR4, FAM168B, ZNF268, CDC42EP3, KLHL2, DCAF7, GBF1, CDK17,
ASL, PPP1CA, SOX12, CEP170B, AIF1L, TMEM64, NPLOC4, NCOA5, DPYSL2, GRIA4, LMBR1L, SLC7A6, FERMT2, LMO3, ZFX, TTYH3, CAD, PYCR2, SLC6A9, NFIA, ARMC8, AZIN1, CRKL, NR2F1, NRF1,
TAGLN2, MZT1, MEX3B, DICER1, ITGB3, NGRN, AL353671.1, NSG1, RAP2A, RSF1, GABARAPL2, EIF4G1, XPO1, ZNF775, ACSL3, ASNS, SLC7A1, TAOK1, ACTG1, CCDC186, NR2F2, CNP, MRFAP1L1, LGR4, MTMR3,
HERC2, LSM4, TBC1D13, RNF145, PURB, AL445685.3, C1RL, TECPR2, OS9, C22orf39, LARGE2, ZBTB6, EFCAB14, ATP6V0A1, RBM47, PSME3, FAM234B, WTAP, ELOVL1, RIMS3, ZNF212, PLA2G4F, SLC35F2, LURAP1L, CBX7,
TGFBR3, MMGT1, CDCA5, HPS6, PABIR2, PLAU, CCDC174, PAQR6, PPM1F, HIC1, SGK3, CUL1, KDM2A, FNBP1L, PIK3C2A, ZNF621, TENT5A, MEA1, CDC42SE1, SHISA5, SVIL, SCAP, COQ10B, ZC3H7B, GPRC5A,
NADK2, ZFPM1, BMF, RNF144A, ARL4D, ENPP4, POU2F1, TXLNA, ASB13, MED10, TSN, FOXP4, PLEKHH3, ALDH1A1, TERF1, CISD2, ATXN7L3B, NEO1, RRM2B, ADD1, AMER1, MYADM, AKAP11, PXN, KDM5B,
EXOSC2, KCTD3, DCBLD2, TNFAIP1, CBX6, AL358472.7, NSUN2, PKP4, SUMO1, FMNL2, AP2B1, RAI14, IDS, LARP1, ATP5MJ, CMTM4, TM9SF4, MYPN, PLK1, BET1L, TEAD1, FKBP1A, BIRC5, PRRC1, ZNF827,
STX6, SNN, KDELR2, PIP4K2C, XYLT1, ALDH1A2, RFX5, PCDHGC5, SLC12A5, RAF1, PTPN9, ARNT, FAM193B, ARHGEF39, RTN3, PPIH, SLC9A1, NFIC, ARFIP2, ADIPOR2, PACSIN3, SLC7A5, MON1B, ZNF395, SLC1A2,
EGFL7, RAB6B, COLEC12, MSMO1, SRM, AP2A1, CERS2, CLIC4, PHACTR2, TSC22D1, RGS2, CERK, SPIN1, TENT4A, WWTR1, SUV39H1, GNB3, NUDCD3, TLE3, PPP1R9B, ATXN1, ALPK3, MEGF10, WSB1, TMEM43,
CCND2, KDM3A, HBP1, GRINA, CLOCK, NDFIP2, CTDNEP1, TMPRSS13, SART3, PRTG, MTPN, CSNK1G2, FANCG, WASF2, APLP2, SMIM14, GALNT7, STK38L, EFR3A, GPT2, LAPTM5, KIF3B, PPHLN1, KPNB1, EPHA4,
PPP1R15B, WWC2, MGAT5, PAICS, ELF3, CHMP6, RBM18, HDAC2, SRPK1, VPS72, ARHGAP29, SLC44A1, PTK2B, DNAJB4, SWAP70, SYNJ1, FHL1, HNRNPUL2, RAB8A, SLF2, CD276, ZNF783, CTTNBP2, MGA, PGRMC1,
NUP153, TMSB10, CNOT6, METTL16, SEC13, PRMT2IP, BTN2A1, SH3PXD2A, MAFK, PCDHGC4, TIMM13, TXNDC5, RPN1, USP47, RNF38, TPM4, OPA3, MTHFD2, IQGAP1, PIAS1, HEY1, SRSF7, PGP, ARHGEF15, DAP3,
TATDN2, STK40, RTN4, EFNA4, ADIPOR1, SMOC1, STXBP5, GXYLT1, CDC14B, SUCLA2, POLDIP2, TMUB2, HIPK3, DNAJC22, ZNF12, AKTIP, DCUN1D3, GSPT1, DYNLL2, DPF1, SNX27, REPS2, PCDHGA9, KIF3A, SFT2D3,
KMT2C, ANKH, MAPK8, ARID4B, TMEM167A, ZC3H11A, PLXNA1, EGFR, FYCO1, DCHS1, TMED9, SEPTIN6, MKNK2, UNC13B, ATRN, ULK1, BMPR2, USP37, TUBGCP2, DNAJA1, NT5DC1, KLF6, SKI, PCIF1, PYURF,
FCHSD2, ZNF264, MID1, ZNF618, PLAGL2, TMEM87A, SV2A, EPAS1, LPGAT1, CAMK2N2, DOT1L, MYH9, ANAPC7, VAMP2, BLOC1S2, HSPB8, SMG1, TMEM127, TTK, AAK1, EOGT, CSPG4, ARHGEF18, MAP3K1, CXXC1,
GM2A, APH1A, USP32, EDC3, NUP50, IL1B, SLC4A7, EIF4H, MED24, LDHA, GRHL1, CEP135, TAX1BP3, KRT80, PALD1, ZFAND2B, SLC71A1, SELENON, SS18, REEP5, SPATA2, ERF, COL5A1, ALPP, RAD9A,
PPM1H, ABCF3, ASH2L, NCOR2, AKT2, ZCCHC24, OAZ2, VAMP8, SRC, SLC25A22, ARID1A, STRADB, RRP1, EMC6, MAF, CH25H, PPM1A, CARNMT1, RHBDF1, BCL7A, DYNLL1, ANKFY1, ZBED6, TCTN3, SLC41A1,
NDST1, MIER2, C19orf12, TRAF4, MAT2A, ATP6AP1, FAM219A, AK2, C17orf58, CXCR4, LASP1, PPP1R1B, SLC5A6, TXNDC12, SLC38A1, KMT2A, FURIN, FAM124B, COL18A1, IER3IP1, DOCK4, DYRK2, BCL9L, ZFAND5, FLNA,
PADI2, TTN, PPP2CB, ZNF362, RSPH3, RBPJ, CSRNP2, ZNF512, FGFR3, AGO2, ZBTB7A, JMY, DENND5A, RCN1, PDCD6-AHRR, CELF4, RIMS4, XPO7, SF3B3, TOR2A, EIF2AK1, ZKSCAN1, RNF152, DEPP1, NSD2,
BLTP3A, KLF16, SEPTIN8, JOSD1, CHCHD2, RPL27A, ZNRF3, CALR, NOTCH2, DNAJB6, KANSL2, SAMD4B, ANKRD54, NPTX1, LDLR, PCDHGA3, TJP2, UBE2W, PCDHGA7, VSNL1, GPER1, NOB1, SPINT2, TBC1D2B, ASAP1,
RAB3D, HOXB7, AL358113.1, PDCD6IP, GLO1, ZNF217, ATL2, RARB, C11orf58, SLC11A2, ARRB1, COX10, RAPH1, CPSF2, WDR33, PHLDB1, PTDSS1, GPCPD1, C3orf38, ATP11A, CTSA, NFE2L1, PRKAB2, CACNB1, ADCY1,
SSH3, SLC39A14, DGKZ, NFATC4, AP3S2, GNAQ, CPLANE2, NUAK1, ZDHHC21, SCYL1, ZBTB21, PCSK9, PAFAH1B1, DLC1, MRPL43, PDF, ACTR1A, DAZAP1, TMEM41B, CHST3, ZNF33A, COL6A1, GOSR2, KIF5A, ADPRS,
CHMP1B, ADGRL1, ATMIN, SLC38A2, SLC61A1, RAPGEF4, RABEP1, DLG5, AP3D1, UBAP1, NRXN1, SERPINB9, IMP3, FLRT2, LIN28B, FOXN3, PCDHGB2, GLOD4, NOP10, PLEKHO2, HM13, ZNF584, PSMD4, AGRN, ATP2B1,
RIGI, SEC61A1, TSPYL5, SMAD2, RIF1, COMMD4, IMPDH1, ZNF275, PRKCD, CRMP1, SUDS3, TSG101, ZNF696, SIK2, H2AZ1, POLR1C, ALKBH5, PGD, IGF2BP1, ARPIN-AP3S2, IPO5, GRAMD2B, SORBS3, PCDHGB4, CEBPB,
IBA57, PCBP2, ZSWIM6, MOCS1, APCDD1, TOP2A, SELENOF, TICRR, MED13, CYBRD1, MIDN, ATP11C, PCDHGA2, GNS, QARS1, TRIM65, KCNMA1, STAU1, ZNF365, FIGNL2, GPBP1L1, BLOC1S6, HIC2, BACE1, DNAJB12,
PDP1, MTMR6, GIMAP8, CLSTN1, STUB1, NEMP1, GPATCH2L, SCAF11, KREMEN2, PALM2AKAP2, USF3, MXD4, SLC39A1, LUC7L3, TRIM33, HSPB6, DGCR2, NEGR1, GRB10, ASH1L, PKDCC, EIF4B, ASB1, LCLAT1, MAP1LC3B,
MAP1B, SNX4, CUX1, POLR1A, RBPMS2, TSPAN3, RPL29, PNKD, EFNB2, ZFP36L1, PAK2, ZBTB47, PINK1, TPT1, DCAF5, MTUS1, EID2, VGLL4, CAV2, PGBD5, CS, PCSK1N, KIAA0408, ARL4C, CTSB,
RARA, ZBTB10, PIK3R1, TXN2, BLOC1S5-TXNDC5, TCF25, LRPPRC, NAA50, COX15, RAD21, SH3BP4, SULF1, FOXO1, HOXA7, EIF3B, FRY, GAREM1, CTXN1, FBXO21, DDX51, MEPCE, RPS15A, COG8, RETREG1, DMXL2,
EDEM1, ATRX, PHC2, PARD6G, RAB39B, MOB2, RABGAP1, CNPPD1, BAG3, AHRR, NSD3, SRP72, ATXN7L3, LUZP1, SLC35H1, GPR107, AC118553.2, ABHD17C, SURF4, KIF1C, CD164, CYB561D1, CAP1, SETD7, AGO1,
AC091167.2, PEA15, ZNF337, BRCC3, NPEPPS, HIPK1, SIK1, HPS5, HEG1, MACROD2, BPNT2, TNFRSF11A, KIF1B, SMC1A, GUCD1, UBAC1, ADCY2, C8orf44-SGK3, TFRC, RHOBTB3, CCNT2, KCNQ5, CSDE1, FHOD1, CSNK1A1,
POLE, GATD1, ZWINT, HOXB13, CHRNB2, MS4A7, NAA40, ZYG11B, MRPS25, TMEM259, SYNJ2BP, PCDH1, RUSC1, KLHL3, TRIM3, TSPAN14, ZBTB20, SREBF1, ZNF518B, GNPNAT1, FRYL, RPRML, PHKB, FBXO45, ZFYVE21,
UBE2K, COQ7, DUSP4, BLOC1S3, CALM3, HERPUD1, GPC4, SLC1A3, SYBU, PGAP6, FBXL19, PCDHGA12, SMG5, HIGD1A, NCOA6, YWHAH, YWHAG, PLXNB2, GLCCI1, LYPD3, PIKFYVE, TMEM183A, LRIG1, NCR3LG1, CGN,
OCRL, HACD2, SMARCD2, CD93, NAA30, HS6ST3, CACUL1, PROSER2, DNTTIP1, PCDHGA10, PROSER3, ZNF697, NAP1L4, SLC46A1, SLC35F1, TMCC3, PPP1R3E, STRIP1, ZDHHC18, PALS1, THBD, RNF185, TNRC6A, AKAP12, PSEN1,
RNF169, PUM2, CAMK2N1, ATP6V0E2, BCL2L1, EZR, BPNT1, ADARB1, SMG7, PAM, TASP1, SQSTM1, PCDHGB3, PCDHGA4, PMP22, ID3, GFAP, PIGY, DCAF8, DCP2, HMGB1, PPFIA1, RETSAT, MCC, PCDH9,
ZC3H12C, AREL1, SLC4A10, HSPG2, ZBED1, ZFYVE27, VPS13A, FKBP10, BLCAP, TMEM39B, POU4F1, HMGA2, CNOT12, EP400
